Organism: Schizosaccharomyces pombe
Source: PomBase single-locus phenotype annotations

Genes whose perturbation gives this phenotype (239):
- fis1: fis1delta (deletion, competitive growth assay) PMID:30647105
- did4: did4delta (deletion, competitive growth assay) PMID:30647105
- mic10: mic10delta (deletion, competitive growth assay) PMID:30647105
- SPOM_SPAC11D3.14C: oxp2delta (deletion, competitive growth assay) PMID:30647105
- pdi2: pdi2delta (deletion, competitive growth assay) PMID:30647105
- kap123: kap123delta (deletion, competitive growth assay) PMID:30647105
- meu18: meu18delta (deletion, competitive growth assay) PMID:30647105
- pfd2: pfd2delta (deletion, competitive growth assay) PMID:30647105
- tea2: tea2delta (deletion, competitive growth assay) PMID:30647105
- rps403: rps403delta (deletion, competitive growth assay) PMID:30647105
- asl1: asl1delta (deletion, competitive growth assay) PMID:30647105
- rad8: rad8delta (deletion, competitive growth assay) PMID:30647105
- pvg1: pvg1delta (deletion, competitive growth assay) PMID:30647105
- pha2: pha2delta (deletion, competitive growth assay) PMID:30647105
- csn5: csn5delta (deletion, competitive growth assay) PMID:30647105
- SPOM_SPBC18E5.09C: SPBC18E5.09cdelta (deletion, competitive growth assay) PMID:30647105
- tsr401: tsr401delta (deletion, competitive growth assay) PMID:30647105
- dmc1: dmc1delta (deletion, competitive growth assay) PMID:30647105
- sla1: sla1delta (deletion, competitive growth assay) PMID:30647105
- ath1: ath1delta (deletion, competitive growth assay) PMID:30647105
- tif308: tif308delta (deletion, competitive growth assay) PMID:30647105
- vps25: vps25delta (deletion, competitive growth assay) PMID:30647105
- fra2: fra2delta (deletion, competitive growth assay) PMID:30647105
- poz1: poz1delta (deletion, competitive growth assay) PMID:30647105
- cmt1: cmt1delta (deletion, competitive growth assay) PMID:30647105
- pms1: pms1delta (deletion, competitive growth assay) PMID:30647105
- dca7: dca7delta (deletion, competitive growth assay) PMID:30647105
- mto2 (gamma tubulin complex linker Mto2): mto2delta (deletion, competitive growth assay) PMID:30647105
- elo1: elo1delta (deletion, competitive growth assay) PMID:30647105
- spo9: spo9delta (deletion, competitive growth assay) PMID:30647105
- aga1: aga1delta (deletion, competitive growth assay) PMID:30647105
- snr1: snr1delta (deletion, competitive growth assay) PMID:30647105
- csi2: csi2delta (deletion, competitive growth assay) PMID:30647105
- vsl1: vsl1delta (deletion, competitive growth assay) PMID:30647105
- SPOM_SPAC26F1.08C: SPAC26F1.08cdelta (deletion, competitive growth assay) PMID:30647105
- vps68: vps68delta (deletion, competitive growth assay) PMID:30647105
- rpl4101: rpl4101delta (deletion, competitive growth assay) PMID:30647105
- rcr1: rcr1delta (deletion, competitive growth assay) PMID:30647105
- wdr8: wdr8delta (deletion, competitive growth assay) PMID:30647105
- hit1: hit1delta (deletion, competitive growth assay) PMID:30647105
- gyp1: gyp1delta (deletion, competitive growth assay) PMID:30647105
- fep1: fep1delta (deletion, competitive growth assay) PMID:30647105
- mfs2: mfs2delta (deletion, competitive growth assay) PMID:30647105
- trs8502 (TRAPP III complex subunit Trs8502): trs8502delta (deletion, competitive growth assay) PMID:30647105
- mug176: mug176delta (deletion, competitive growth assay) PMID:30647105
- leu3: leu3delta (deletion, competitive growth assay) PMID:30647105
- SPOM_SPBC16G5.06: SPBC16G5.06delta (deletion, competitive growth assay) PMID:30647105
- wdr7: wdr7delta (deletion, competitive growth assay) PMID:30647105
- rpl1701: rpl1701delta (deletion, competitive growth assay) PMID:30647105
- nth1: nth1delta (deletion, competitive growth assay) PMID:30647105
- igo1: igo1delta (deletion, competitive growth assay) PMID:30647105
- mag1: mag1delta (deletion, competitive growth assay) PMID:30647105
- pdt1: pdt1delta (deletion, competitive growth assay) PMID:30647105
- SPOM_SPCPB1C11.02: SPCPB1C11.02delta (deletion, competitive growth assay) PMID:30647105
- SPOM_SPAC25B8.09: SPAC25B8.09delta (deletion, competitive growth assay) PMID:30647105
- rps502 (40S ribosomal protein uS7): rps502delta (deletion, competitive growth assay) PMID:30647105
- crr1: crr1delta (deletion, competitive growth assay) PMID:30647105
- rcn1: rcn1delta (deletion, competitive growth assay) PMID:30647105
- set1: set1delta (deletion, competitive growth assay) PMID:30647105
- atf31: atf31delta (deletion, competitive growth assay) PMID:30647105
- rpl1702: rpl1702delta (deletion, competitive growth assay) PMID:30647105
- SPOM_SPBC32H8.01C: vfa1delta (deletion, competitive growth assay) PMID:30647105
- vph2 (V-ATPase assembly protein): vph2delta (deletion, competitive growth assay) PMID:30647105
- cut8: cut8delta (deletion, competitive growth assay) PMID:30647105
- SPOM_SPAC977.17: aqp1delta (deletion, competitive growth assay) PMID:30647105
- psy2: psy2delta (deletion, competitive growth assay) PMID:30647105
- SPOM_SPAC750.08C: SPAC750.08cdelta (deletion, competitive growth assay) PMID:30647105
- pdc202: pdc202delta (deletion, competitive growth assay) PMID:30647105
- mfc1: mfc1delta (deletion, competitive growth assay) PMID:30647105
- SPOM_SPBC12C2.04: SPBC12C2.04delta (deletion, competitive growth assay) PMID:30647105
- mug89: mug89delta (deletion, competitive growth assay) PMID:30647105
- yaf9: yaf9delta (deletion, competitive growth assay) PMID:30647105
- rps2302: rps2302delta (deletion, competitive growth assay) PMID:30647105
- csn3: csn3delta (deletion, competitive growth assay) PMID:30647105
- atp15: atp15delta (deletion, competitive growth assay) PMID:30647105
- mgl1: mgl1delta (deletion, competitive growth assay) PMID:30647105
- dsc3: dsc3delta (deletion, competitive growth assay) PMID:30647105
- atg17: atg17delta (deletion, competitive growth assay) PMID:30647105
- mgr3: mgr3delta (deletion, competitive growth assay) PMID:30647105
- SPOM_SPCC24B10.06 (uncharacterized protein): SPCC24B10.06delta (deletion, competitive growth assay) PMID:30647105
- svf1 (ER to Golgi ceramide transport protein, lipocalin superfamily Svf1): svf1delta (deletion, competitive growth assay) PMID:30647105
- SPOM_SPCC777.02: SPCC777.02delta (deletion, competitive growth assay) PMID:30647105
- avl9: avl9delta (deletion, competitive growth assay) PMID:30647105
- clg1: clg1delta (deletion, competitive growth assay) PMID:30647105
- SPOM_SPBC16H5.08C: SPBC16H5.08cdelta (deletion, competitive growth assay) PMID:30647105
- tls1: tls1delta (deletion, competitive growth assay) PMID:30647105
- rho5: rho5delta (deletion, competitive growth assay) PMID:30647105
- SPOM_SPAC10F6.15: SPAC10F6.15delta (deletion, competitive growth assay) PMID:30647105
- nab2: nab2delta (deletion, competitive growth assay) PMID:30647105
- cbp1: cbp1delta (deletion, competitive growth assay) PMID:30647105
- SPOM_SPAC1805.14: SPAC1805.14delta (deletion, competitive growth assay) PMID:30647105
- ulp1: ulp1delta (deletion, competitive growth assay) PMID:30647105
- mug147: mug147delta (deletion, competitive growth assay) PMID:30647105
- mri1: mri1delta (deletion, competitive growth assay) PMID:30647105
- ppa3: ppa3delta (deletion, competitive growth assay) PMID:30647105
- ptf2: ptf2delta (deletion, competitive growth assay) PMID:30647105
- kti12: kti12delta (deletion, competitive growth assay) PMID:30647105
- atg1803 (WD repeat-containing protein Atg1803): atg1803delta (deletion, competitive growth assay) PMID:30647105
- aru1: aru1delta (deletion, competitive growth assay) PMID:30647105
- osh42: osh42delta (deletion, competitive growth assay) PMID:30647105
- SPOM_SPBC19G7.04: SPBC19G7.04delta (deletion, competitive growth assay) PMID:30647105
- pac2: pac2delta (deletion, competitive growth assay) PMID:30647105
- spo20: spo20delta (deletion, competitive growth assay) PMID:30647105
- otu1: otu1delta (deletion, competitive growth assay) PMID:30647105
- laf1 (clr6 L-associated factor 1 Laf1): laf1delta (deletion, competitive growth assay) PMID:30647105
- phb1: phb1delta (deletion, competitive growth assay) PMID:30647105
- rud3: rud3delta (deletion, competitive growth assay) PMID:30647105
- elp6: elp6delta (deletion, competitive growth assay) PMID:30647105
- SPOM_SPBC215.11C: SPBC215.11cdelta (deletion, competitive growth assay) PMID:30647105
- ypt7 (GTPase Ypt7): ypt7delta (deletion, competitive growth assay) PMID:30647105
- SPOM_SPAPB8E5.08: SPAPB8E5.08delta (deletion, competitive growth assay) PMID:30647105
- ysp2: ysp2delta (deletion, competitive growth assay) PMID:30647105
- pil2: pil2delta (deletion, competitive growth assay) PMID:30647105
- hob3: hob3delta (deletion, competitive growth assay) PMID:30647105
- csk1: csk1delta (deletion, competitive growth assay) PMID:30647105
- SPOM_SPBC9B6.11C: SPBC9B6.11cdelta (deletion, competitive growth assay) PMID:30647105
- bag101: bag101delta (deletion, competitive growth assay) PMID:30647105
- snt1: snt1delta (deletion, competitive growth assay) PMID:30647105
- SPOM_SPAC13G7.09C (uncharacterized protein): SPAC13G7.09cdelta (deletion, competitive growth assay) PMID:30647105
- emc1: emc1delta (deletion, competitive growth assay) PMID:30647105
- xdj1: xdj1delta (deletion, competitive growth assay) PMID:30647105
- pdp1: pdp1delta (deletion, competitive growth assay) PMID:30647105
- irs4: irs4delta (deletion, competitive growth assay) PMID:30647105
- swd3: swd3delta (deletion, competitive growth assay) PMID:30647105
- yos9: yos9delta (deletion, competitive growth assay) PMID:30647105
- pxl1 (paxillin-like protein Pxl1): pxl1delta (deletion, competitive growth assay) PMID:30647105
- atp10: atp10delta (deletion, competitive growth assay) PMID:30647105
- alg8: alg8delta (deletion, competitive growth assay) PMID:30647105
- arp9: arp9delta (deletion, competitive growth assay) PMID:30647105
- pom152: pom152delta (deletion, competitive growth assay) PMID:30647105
- dus3: dus3delta (deletion, competitive growth assay) PMID:30647105
- ctu2: ctu2delta (deletion, competitive growth assay) PMID:30647105
- atg14: atg14delta (deletion, competitive growth assay) PMID:30647105
- ips1 (GIDA family tRNA uridine 5-carboxymethylaminomethyl modification enzyme): ips1delta (deletion, competitive growth assay) PMID:30647105
- SPOM_SPBC18E5.08: SPBC18E5.08delta (deletion, competitive growth assay) PMID:30647105
- SPOM_SPAC212.01C (uncharacterized protein): SPAC212.01cdelta (deletion, competitive growth assay) PMID:30647105
- SPOM_SPBC14F5.10C: SPBC14F5.10cdelta (deletion, competitive growth assay) PMID:30647105
- erp2: erp2delta (deletion, competitive growth assay) PMID:30647105
- csn71 (COP9/signalosome complex subunit 7a): csn71delta (deletion, competitive growth assay) PMID:30647105
- SPOM_SPCC622.04: SPCC622.04delta (deletion, competitive growth assay) PMID:30647105
- glm1: glm1delta (deletion, competitive growth assay) PMID:30647105
- pus3 (tRNA pseudouridine synthase): pus3delta (deletion, competitive growth assay) PMID:30647105
- ted1 (phosphoprotein phosphatase): ted1delta (deletion, competitive growth assay) PMID:30647105
- swc2: swc2delta (deletion, competitive growth assay) PMID:30647105
- cid12: cid12delta (deletion, competitive growth assay) PMID:30647105
- aut12: mon1delta (deletion, competitive growth assay) PMID:30647105
- rps1001: rps1001delta (deletion, competitive growth assay) PMID:30647105
- SPOM_SPBC18E5.10: SPBC18E5.10delta (deletion, competitive growth assay) PMID:30647105
- atg101 (protein Atg101): atg101delta (deletion, competitive growth assay) PMID:30647105
- rps3002: rps3002delta (deletion, competitive growth assay) PMID:30647105
- SPOM_SPAC2H10.01: SPAC2H10.01delta (deletion, competitive growth assay) PMID:30647105
- arp8: arp8delta (deletion, competitive growth assay) PMID:30647105
- rnf170: rnf170delta (deletion, competitive growth assay) PMID:30647105
- def1: def1delta (deletion, competitive growth assay) PMID:30647105
- nup132: nup132delta (deletion, competitive growth assay) PMID:30647105
- clr1: clr1delta (deletion, competitive growth assay) PMID:30647105
- SPOM_SPAC1B3.08: SPAC1B3.08delta (deletion, competitive growth assay) PMID:30647105
- rdl1: rdl1delta (deletion, competitive growth assay) PMID:30647105
- bqt2: bqt2delta (deletion, competitive growth assay) PMID:30647105
- SPOM_SPAC2E1P3.01: SPAC2E1P3.01delta (deletion, competitive growth assay) PMID:30647105
- sxa1 (aspartic protease Sxa1): sxa1delta (deletion, competitive growth assay) PMID:30647105
- cdb4: cdb4delta (deletion, competitive growth assay) PMID:30647105
- vps4: vps4delta (deletion, competitive growth assay) PMID:30647105
- erg5: erg5delta (deletion, competitive growth assay) PMID:30647105
- tco1: tco1delta (deletion, competitive growth assay) PMID:30647105
- vps26 (retromer complex arrestin related endocytic adaptor ubunit Vps26): vps26delta (deletion, competitive growth assay) PMID:30647105
- guf1: guf1delta (deletion, competitive growth assay) PMID:30647105
- rpl2002 (60S ribosomal protein eL20): rpl2002delta (deletion, competitive growth assay) PMID:30647105
- cki3: cki3delta (deletion, competitive growth assay) PMID:30647105
- idn1: idn1delta (deletion, competitive growth assay) PMID:30647105
- aim21: aim21delta (deletion, competitive growth assay) PMID:30647105
- csi1: csi1delta (deletion, competitive growth assay) PMID:30647105
- mtx1: mtx1delta (deletion, competitive growth assay) PMID:30647105
- SPOM_SPBP22H7.04: mrx15delta (deletion, competitive growth assay) PMID:30647105
- otg2 (alpha-1,3-galactosyltransferase Otg2): otg2delta (deletion, competitive growth assay) PMID:30647105
- SPOM_SPCC285.05: SPCC285.05delta (deletion, competitive growth assay) PMID:30647105
- fin1: fin1delta (deletion, competitive growth assay) PMID:30647105
- pab2: pab2delta (deletion, competitive growth assay) PMID:30647105
- ecm14: ecm14delta (deletion, competitive growth assay) PMID:30647105
- snf30: snf30delta (deletion, competitive growth assay) PMID:30647105
- nmd5: nmd5delta (deletion, competitive growth assay) PMID:30647105
- SPOM_SPAC1071.09C: djc9delta (deletion, competitive growth assay) PMID:30647105
- ubi3: ubi3delta (deletion, competitive growth assay) PMID:30647105
- mok12: mok12delta (deletion, competitive growth assay) PMID:30647105
- rga8: rga8delta (deletion, competitive growth assay) PMID:30647105
- SPOM_SPBC1271.03C: SPBC1271.03cdelta (deletion, competitive growth assay) PMID:30647105
- SPOM_SPCC4B3.06C: SPCC4B3.06cdelta (deletion, competitive growth assay) PMID:30647105
- hhf1: hhf1delta (deletion, competitive growth assay) PMID:30647105
- git5: git5delta (deletion, competitive growth assay) PMID:30647105
- nep2: nep2delta (deletion, competitive growth assay) PMID:30647105
- duc1 (protein duc1): duc1delta (deletion, competitive growth assay) PMID:30647105
- raf2: raf2delta (deletion, competitive growth assay) PMID:30647105
- SPOM_SPBC17G9.12C: SPBC17G9.12cdelta (deletion, competitive growth assay) PMID:30647105
- mms1: mms1delta (deletion, competitive growth assay) PMID:30647105
- cwf21: cwf21delta (deletion, competitive growth assay) PMID:30647105
- gpd3: gpd3delta (deletion, competitive growth assay) PMID:30647105
- SPOM_SPAC22H10.02: SPAC22H10.02delta (deletion, competitive growth assay) PMID:30647105
- msy1: msy1delta (deletion, competitive growth assay) PMID:30647105
- yox1: yox1delta (deletion, competitive growth assay) PMID:30647105
- etf2: etf2delta (deletion, competitive growth assay) PMID:30647105
- rga3: rga3delta (deletion, competitive growth assay) PMID:30647105
- abo2: abo2delta (deletion, competitive growth assay) PMID:30647105
- mug115: mug115delta (deletion, competitive growth assay) PMID:30647105
- SPOM_SPCC965.13 (pyridoxal family membrane transporter): SPCC965.13delta (deletion, competitive growth assay) PMID:30647105
- stg1: stg1delta (deletion, competitive growth assay) PMID:30647105
- atg2: atg2delta (deletion, competitive growth assay) PMID:30647105
- gma12: gma12delta (deletion, competitive growth assay) PMID:30647105
- sod2: sod2delta (deletion, competitive growth assay) PMID:30647105
- cmr2: cmr2delta (deletion, competitive growth assay) PMID:30647105
- SPOM_SPAC3H1.06C: SPAC3H1.06cdelta (deletion, competitive growth assay) PMID:30647105
- gpa2: gpa2delta (deletion, competitive growth assay) PMID:30647105
- fsc1: fsc1delta (deletion, competitive growth assay) PMID:30647105
- SPOM_SPBC2G5.01: SPBC2G5.01delta (deletion, competitive growth assay) PMID:30647105
- lsg1: lsg1delta (deletion, competitive growth assay) PMID:30647105
- mcl1: mcl1delta (deletion, competitive growth assay) PMID:30647105
- ynd1: ynd1delta (deletion, competitive growth assay) PMID:30647105
- spn6: spn6delta (deletion, competitive growth assay) PMID:30647105
- SPOM_SPAC688.12C: SPAC688.12cdelta (deletion, competitive growth assay) PMID:30647105
- rga1: rga1delta (deletion, competitive growth assay) PMID:30647105
- tos4: tos4delta (deletion, competitive growth assay) PMID:30647105
- ash2: ash2delta (deletion, competitive growth assay) PMID:30647105
- ivn1: ivn1delta (deletion, competitive growth assay) PMID:30647105
- nup184: nup184delta (deletion, competitive growth assay) PMID:30647105
- SPOM_SPBC11C11.06C: mom14delta (deletion, competitive growth assay) PMID:30647105
- les1: les1delta (deletion, competitive growth assay) PMID:30647105
- SPOM_SPAC3G6.05: mpv17delta (deletion, competitive growth assay) PMID:30647105
- SPOM_SPAC3A11.11C: SPAC3A11.11cdelta (deletion, competitive growth assay) PMID:30647105
- rgp1 (protein sat1): rgp1delta (deletion, competitive growth assay) PMID:30647105
- SPOM_SPBC660.17C: SPBC660.17cdelta (deletion, competitive growth assay) PMID:30647105
- hva22 (ER membrane organization protein, HVA22/TB2/DP1 family protein): hva22delta (deletion, competitive growth assay) PMID:30647105
- ucp6: ucp6delta (deletion, competitive growth assay) PMID:30647105
- gyp51: gyp51delta (deletion, competitive growth assay) PMID:30647105
- pli1: pli1delta (deletion, competitive growth assay) PMID:30647105
- tom7: tom7delta (deletion, competitive growth assay) PMID:30647105
- nvj2: nvj2delta (deletion, competitive growth assay) PMID:30647105
- ccr1: ccr1delta (deletion, competitive growth assay) PMID:30647105
- fex1: fex1delta (deletion, competitive growth assay) PMID:30647105
- cxr1: cxr1delta (deletion, competitive growth assay) PMID:30647105
- sec63: sec63delta (deletion, competitive growth assay) PMID:30647105

Phenotype: sensitive to butylated hydroxyanisole
A phenotype observed in the vegetative growth phase of the life cycle in which cells show increased sensitivity to butylated hydroxyanisole (BHA). Cells stop growing (and may die) at a concentration of butylated hydroxyanisole that allows wild type cells to grow.
Identifier: FYPO:0006930
Synonyms: hypersensitive to butylated hydroxyanisole; sensitive to BHA; sensitive to butylated hydroxyanisole during vegetative growth
Parent terms: is a increased sensitivity to chemical during vegetative growth
